GO Biological Process Annotations 2023
Organism: Homo sapiens
Source: Harmonizome
curated annotations of genes with biological processes

NSG1 (postsynaptic neurotransmitter receptor cycle)
GAPDH, NOS1, NOS2, S100A8, S100A9 (peptidyl-cysteine S-nitrosylation; The covalent addition of a nitric oxide (NO) group to the sulphur (S) atom of a cysteine residue in a protein, to form peptidyl-S-nitrosyl-L-cysteine. (Gene Ontology, GO_0018119))
HNF1A, SLC5A1, SLC5A2 (renal glucose absorption; A renal system process in which glucose is taken up from the collecting ducts and proximal and distal loops of the nephron. In non-mammalian species, absorption may occur in related structures. (Gene Ontology, GO_0035623))
PDGFRA, PDGFRB, TCF21 (metanephric glomerular capillary formation; The process that gives rise to a metanephric glomerular capillary. This process pertains to the initial formation of a structure from unspecified parts. (Gene Ontology, GO_0072277))
STK24, THY1 (regulation of neuron projection regeneration; Any process that modulates the rate, frequency or extent of neuron projection regeneration, the regrowth of neuronal processes such as axons or dendrites following their loss or damage. (Gene Ontology, GO_0070570))
NLGN1, RAPSN (regulation of neuromuscular synaptic transmission; Any process that modulates the frequency, rate or extent of neuromuscular synaptic transmission. (Gene Ontology, GO_1900073))
GATA1, GATA2, LYN, STAT5A (eosinophil differentiation; The process in which a relatively unspecialized myeloid precursor cell acquires the specializes features of an eosinophil. (Gene Ontology, GO_0030222))
HPN, MDK, PTN, XBP1 (positive regulation of hepatocyte proliferation; Any process that activates or increases the frequency, rate or extent of hepatocyte proliferation. (Gene Ontology, GO_2000347))
B2M, HES1, PROX1 (regulation of forebrain neuron differentiation; Any process that modulates the frequency, rate or extent of forebrain neuron differentiation. (Gene Ontology, GO_2000977))
NELL1, TAOK2 (basal dendrite development)
FBN1, FBXW7, LILRB1, LTF (negative regulation of osteoclast development; Any process that stops, prevents or reduces the frequency, rate or extent of osteoclast development. (Gene Ontology, GO_2001205))
GSK3B (presynaptic modulation of chemical synaptic transmission)
AK9 (nucleoside monophosphate phosphorylation; The process of introducing one or more phosphate groups into a nucleoside monophosphate to produce a polyphosphorylated nucleoside. (Gene Ontology, GO_0046940))
SYNM (fast-twitch skeletal muscle fiber contraction)
SPATA18 (mitophagy by induced vacuole formation; The process in which cells degrade mitochondria by inducing a vacuole-like structure which directly engulfs and degrades the unhealthy mitochondria by accumulating lysosomes. (Gene Ontology, GO_0035695))
CD81, DCSTAMP, SH3PXD2A, TCTA (osteoclast fusion; The plasma membrane fusion process that results in fusion of mononuclear osteoclasts to form a multinuclear osteoclast. (Gene Ontology, GO_0072675))
BBS7, MKKS (pigment granule aggregation in cell center; The directed movement of dispersed pigment granules towards the center of the cell. (Gene Ontology, GO_0051877))
COL4A1, MEF2C, MTSS1, PKD2 (renal tubule morphogenesis; The process in which the renal tubule is generated by specification of cell fate, through the maintenance of cell polarity, regulated cell proliferation and morphogenetic cell rearrangements, shape changes and growth. A renal tubule is a tube that filters, re-absorbs and secretes substances to rid an organism of waste and to play a role in fluid homeostasis. (Gene Ontology, GO_0061333))
IL17D (negative regulation of hemopoiesis; Any process that stops, prevents or reduces the frequency, rate or extent of hemopoiesis. (Gene Ontology, GO_1903707))
SAAL1, TNF (regulation of synoviocyte proliferation)
HEY1, HEY2, RBPJ (labyrinthine layer blood vessel development; The process whose specific outcome is the progression of a blood vessel of the labyrinthine layer of the placenta over time, from its formation to the mature structure. The embryonic vessels grow through the layer to come in close contact with the maternal blood supply. (Gene Ontology, GO_0060716))
CACNA1C, DMTN, P2RX7, P2RY12 (calcium-mediated signaling using extracellular calcium source; A series of molecular signals in which a cell uses calcium ions imported from an extracellular source to convert a signal into a response. (Gene Ontology, GO_0035585))
SLC22A1, SLC22A2, SLC22A3, SLC29A4, VIP (epinephrine transport; The directed movement of epinephrine into, out of or within a cell, or between cells, by means of some agent such as a transporter or pore. (Gene Ontology, GO_0048241))
ASNS (asparagine biosynthetic process; The chemical reactions and pathways resulting in the formation of asparagine, 2-amino-3-carbamoylpropanoic acid. (Gene Ontology, GO_0006529))
APOD (negative regulation of lipoprotein lipid oxidation; Any process that decreases the rate, frequency or extent of lipoprotein lipid oxidation. Lipoprotein lipid oxidation is the modification of a lipoprotein by oxidation of the lipid group. (Gene Ontology, GO_0060588))
ATCAY, NR1H4 (regulation of glutamate metabolic process; Any process that modulates the frequency, rate or extent of glutamate metabolic process. (Gene Ontology, GO_2000211))
NUDT12, NUDT13, NUDT17, SARM1 (pyridine nucleotide catabolic process; The chemical reactions and pathways resulting in the breakdown of a pyridine nucleotide, a nucleotide characterized by a pyridine derivative as a nitrogen base. (Gene Ontology, GO_0019364))
ABCB7 (regulation of iron-sulfur cluster assembly)
TBX5 (positive regulation of cardiac conduction)
PRKN, XIAP (regulation of protein linear polyubiquitination; Any process that modulates the frequency, rate or extent of protein linear polyubiquitination. (Gene Ontology, GO_1902528))
